Set: SK-MEL-30
Species: Homo sapiens
Database: Harmonizome dataset COSMIC Cell Line Gene Mutation Profiles
Description: Human melanoma derived from tumor tissue (subcutis metastasis) of a 67-year-old Caucasian man with malignant melanoma in 1975. (BRENDA Tissue and Enzyme Source Ontology, BTO_0002133)
Set type: cell line
Association: gene-cell line associations by mutation of gene in cell line
Measurement: gene mutation by data aggregation

Genes (692):
AADACL2, ABCA13, ABCG8, ABHD14A, ABRA, ACAP3, ACBD6, ACE, ACTR3, ACY1, ADAD2, ADAM28, ADAMTS12, ADAMTSL2, ADGRB3, AEBP1, AFM, AGBL2, AGBL4, ALDH8A1, ALG12, ALK, ALMS1, AMPD1, ANKRD30B,
ANKRD30BL, ANKRD52, AP1G1, AP2A2, AP2S1, AP3B2, AP3M2, AP4B1, APC, APOBEC2, AQP7, ARAP2, ARGLU1, ARHGAP17, ARHGAP22, ARHGAP28, ARHGAP8, ARHGEF15, ARID5A, ARMCX1, ARPC5L, ARRB1, ARSI, ARVCF, ASGR2,
ATAD5, ATG9A, ATL2, ATN1, ATP2A3, ATP2B4, ATP5ME, ATXN2, B4GALT7, BACH2, BAHCC1, BARHL1, BAZ1A, BBX, BCAN, BCL9L, BLM, BMP3, BMPR1B, BRAF, BRD7, BRSK2, BSCL2, BSN, C1R,
C3, C7, C9, CA5B, CACNA1H, CACNA1I, CACNB2, CADM2, CAGE1, CALCR, CAMSAP1, CAND2, CAP2, CCDC150, CCDC158, CCDC8, CCNB3, CD2AP, CDH17, CDH23, CDKN2A, CEACAM18, CEP112, CEP250, CEP290,
CEP89, CFAP70, CFHR4, CGNL1, CHD4, CHST9, CLASP2, CLCN4, CLEC4F, CLGN, CMYA5, CNBD1, CNTD1, CNTN1, CNTNAP5, COL11A1, COL16A1, COL1A1, COL6A6, COLEC10, COMP, COQ8A, CORO2A, COX18, CPAMD8,
CPNE1, CPNE6, CR1, CRACD, CRAT, CREB3L2, CROCC, CRTC2, CRYBG3, CSMD1, CSMD3, CTAGE1, CTC1, CTIF, CTSL, CXCR5, CYLC2, CYP11B2, CYP2A13, CYP4F8, CYP8B1, CYRIA, CYTIP, DAAM1, DAP,
DARS2, DCAF7, DDX11, DDX3X, DEFB124, DENND2B, DENND2D, DET1, DHRS7C, DIAPH1, DLD, DLST, DMD, DNA2, DNAH3, DNAH5, DNAH6, DNAH9, DNMT3B, DPPA2, DPPA4, DQX1, DSCAM, DSCAML1, DSG3,
DSPP, DYNC2H1, EBNA1BP2, EEF1G, EGFLAM, EGLN2, EIF2B3, EML2, ENPP6, EPB41L3, EPB41L5, ERH, ERMP1, EXOC3L4, EYA2, EYS, EZH1, EZH2, FAM131A, FAM151A, FANCI, FBXW10, FGD5, FHIP1A, FICD,
FKBP15, FLVCR2, FMN2, FNBP1L, FNIP1, FOXR1, FREM1, FRMPD4, FSD1, FUT3, FYCO1, G2E3, GABBR2, GABRA5, GADL1, GALNT10, GALNT9, GAPT, GAS2L1, GBP7, GCDH, GCNT2P1, GCNT3, GDF5, GDF5-AS1,
GDPD4, GIMAP8, GIT2, GLUL, GNA15, GNPTAB, GPC5, GPR162, GRAMD1A, GRIN2C, GSDMB, GTF3C1, GTF3C3, HAL, HAO2, HASPIN, HCAR1, HDHD2, HEATR3, HEATR5A, HECTD2, HECW1, HIVEP1, HLA-C, HMCN1,
HOOK1, HR, HS3ST2, HSD17B2, HSPG2, HTR1F, HTRA3, HUWE1, IFT70B, IGSF21, IL15RA, IL25, IL7, INPP5F, ITGA2B, ITGA9, ITGB3, ITPA, ITPR2, JAML, KANK2, KAT6A, KCNA6, KCNJ10, KCNJ12,
KCNQ2, KCNQ4, KDM5B, KIAA1549, KIAA1586, KIAA1671, KIF13A, KIF21B, KIF5C, KNDC1, KPNA2, KPNA4, KRT28, KRT31, KRT33B, KRT9, KRTAP10-4, KRTAP20-3, KRTAP5-2, LAD1, LAMB2, LAMB3, LAMC1, LCP2, LGI3,
LHCGR, LILRA1, LINGO3, LLGL2, LOXL2, LPAR3, LRFN2, LRIG2, LRP1B, LRRC42, LRRC8A, LRRIQ4, LTBP2, LTN1, LY75, MAGEB10, MAP3K14, MAP3K20, MAP3K4, MAPKBP1, MARCHF10, MARK3, MARVELD3, MATN3, MBOAT4,
MCM2, MCM8, MDC1, MEGF8, MEN1, MFAP4, MFSD12, MGAM, MGAT4C, MICALL1, MMP2, MNAT1, MON2, MPHOSPH8, MPO, MRPL35, MRPL9, MTCL2, MTSS1, MUC16, MUC20, MUC4, MUC5AC, MUC5B, MYO15A,
MYO16, MYO18A, MYO18B, MYO1A, MYO1F, MYO3A, MYO5B, MYOCD, MYOZ2, NAGLU, NAXD, NBEAL2, NEB, NEGR1, NEK10, NEURL4, NEXMIF, NHSL2, NID1, NIFK, NIPAL2, NKAIN3, NKD1, NLGN1, NLRP13,
NLRP2, NLRP3, NLRP7, NMBR, NNMT, NOL4, NOP58, NOS1, NOSIP, NPAS2, NPLOC4, NRAS, NRXN1, NTF4, NUDT13, NUDT7, OBSCN, OBSL1, OCA2, OLFML2B, OPN5, OR10J5, OR1A1, OR1B1, OR1S1,
OR2A2, OR2A7, OR2M4, OR2T2, OR2T6, OR4C12, OR4K13, OR4M2, OR51A4, OR51E1, OR5K3, OR6C1, OR6C65, OR6K2, ORC1, OS9, OSBPL8, OTOL1, P2RY4, PAK5, PALM2AKAP2, PAPLN, PCDH12, PCDHB12, PCDHB8,
PCDHGA5, PCDHGB1, PCDHGB3, PCED1B, PCIF1, PDIA6, PDZD7, PEAK1, PEAR1, PEG3, PEX1, PFKFB4, PGC, PGS1, PHF1, PHF2, PIGN, PIK3AP1, PIK3C3, PIK3CG, PIWIL3, PKHD1, PKHD1L1, PKP1, PLA2R1,
PLD5, PLEKHH1, PLEKHH3, PLIN4, PLSCR5, PLXNA1, PLXNA4, PMM1, PNRC2, PODXL, POLR2A, POLR2B, POT1, POU4F2, PPP1R13B, PPP1R18, PPP1R7, PRAM1, PRDM5, PRG4, PRH2, PRKD1, PRKRIP1, PRPF19, PRPF40B,
PRR5, PRRX1, PRSS1, PSG3, PSG5, PSMC3, PSMC3IP, PSMD1, PTPDC1, PTPRB, PTPRF, PTPRG, PUF60, RAB40C, RABEP1, RAD54L2, RAPH1, RASL11B, RBM47, RBMS1, RBPMS2, REV1, RFX6, RGS7, RIOK2,
ROBO2, RP1, RPGRIP1, RPH3A, RPL4, RPS6KB2, SACK1B, SAMD7, SANBR, SCN10A, SCN11A, SCN3A, SCRT1, SDS, SEC14L5, SELL, SEMA4B, SENP5, SEPTIN8, SERF2, SERPINB2, SFI1, SFTPD, SH3BP4, SHARPIN,
SHROOM3, SIPA1L2, SIRPB2, SKOR2, SLC13A2, SLC24A4, SLC25A27, SLC2A11, SLC34A1, SLC38A10, SLC39A3, SLC4A8, SLC5A6, SLC60A1, SLC8A3, SLC9A1, SLCO2B1, SLCO5A1, SLK, SMC1B, SMCHD1, SNAP91, SNCG, SNTB2, SNX17,
SOHLH1, SORBS2, SPAG16, SPANXC, SPATA31D1, SPATA31D4, SPCS2, SPEF2, SPEG, SPEN, SPTA1, SPTAN1, SPTB, SPTBN1, SRRM4, ST6GALNAC4, STAM2, STK11IP, STOML3, STON2, STXBP5L, STYXL1, SYCP2, SYCP2L, SYN1,
SYNJ1, SYNJ2, SYT16, TAF11, TAS1R2, TAS2R38, TBC1D24, TCF12, TCF4, TCN1, TDG, TENM4, TERT, TFAP2D, TFDP3, TFEC, TGM4, THEMIS, THSD1, THSD7B, TIA1, TIAM2, TMEM131, TMEM135, TMEM232,
TMEM63A, TMEM98, TMPRSS11B, TNK2, TOMM40, TOPBP1, TP53, TPR, TPTE, TPTE2, TPX2, TRAK1, TRAK2, TRAP1, TRAT1, TREM2, TRIM51, TRIM62, TRO, TRPS1, TSHZ1, TSKS, TSPAN32, TSPEAR, TSPYL6,
TTC9C, TTI1, TTLL8, TTN, TTPAL, TUBB1, TUBB8, TULP1, TYK2, TYW1, UBAP2L, UBE2L6, UBN1, UBR4, UGT1A1, UGT1A10, UGT1A3, UGT1A4, UGT1A5, UGT1A6, UGT1A7, UGT1A8, UGT1A9, UNC13B, UNC5A,
UNC80, USH1C, VARS2, VCAM1, VCPKMT, VIPR2, VIT, VN1R2, WDTC1, WNK1, WSB1, WSCD2, WWC3, XIRP2, XYLT1, ZBP1, ZBTB33, ZBTB40, ZCCHC17, ZFHX2, ZFHX4, ZFP1, ZFP62, ZFYVE16, ZIM2,
ZMYM5, ZNF117, ZNF500, ZNF521, ZNF548, ZNF554, ZNF577, ZNF592, ZNF649, ZNF662, ZNF675, ZNF705G, ZNF724, ZNF92, ZNF98, ZSCAN32, ZSCAN5DP
